# CCCAAAG

Organism: Rattus norvegicus
Source: miEAA, miRBase Seed family mature

microRNAs (1):
- rno-miR-186-3p
